Gene list: Keutel syndrome
Species: Homo sapiens
Database: Enrichr library Rare Diseases AutoRIF Gene Lists
Set type: genes associated with a disease
Resource: https://amp.pharm.mssm.edu/geneshot/

Genes (9):
- ENPP1 (ectonucleotide pyrophosphatase/phosphodiesterase 1)
- ELN (elastin)
- ARSL (arylsulfatase L)
- GGCX (gamma-glutamyl carboxylase)
- MGP (matrix Gla protein)
- NT5E (5'-nucleotidase ecto)
- GLA (galactosidase alpha)
- BMP2 (bone morphogenetic protein 2)
- ABCC6 (ATP binding cassette subfamily C member 6)
